Gene set: posttranscriptional regulation of gene expression (GO:0010608)
Species: Caenorhabditis elegans
Database: WormEnrichr library GO Biological Process AutoRIF
Set type: genes linked to the term through PubMed papers that mention both

Genes (44):
C25G6.3, daf-16, daf-2, dcs-1, dhc-1, ego-1, fbf-1, fbf-2, fem-3, fog-1, gld-1, gna-2, hal-3, him-17, hlh-30, ifg-1, lin-14, lin-28, lin-41, mdt-15, mep-1, mls-1, mog-1, mog-4, mog-5,
mrpl-36, mut-14, mut-7, nhr-49, pie-1, ppw-1, rde-1, rde-4, rrf-3, sea-1, sfa-1, sup-26, syd-9, tbx-43, unc-75, vit-2, xol-1, xrn-1, Y75B12B.1
